GO term: response to heat
Species: Macaca mulatta
Database: Gene Ontology annotations
Description: Any process that results in a change in state or activity of a cell or an organism (in terms of movement, secretion, enzyme production, gene expression, etc.) as a result of a heat stimulus, a temperature stimulus above the optimal temperature for that organism.
Identifier: GO:0009408
Parent terms: is a response to stress; is a response to temperature stimulus
Child terms with annotated genes: heat acclimation (4); cellular response to heat (29)
Aspect: biological process
Evidence codes: IBA biological aspect of ancestor; IEA electronic annotation; ISS sequence or structural similarity

Genes annotated directly (3):
- SOD1 (superoxide dismutase 1): involved in, ISS
- HSPA2 (heat shock protein family A (Hsp70) member 2): involved in, ISS
- CKM (creatine kinase, M-type): involved in, ISS

Genes annotated directly: involved in, IEA (16):
AKT1 MTOR MICB SCN11A NOS1 EIF2B5 DNAJA1 PSIP1 NMI IGF1 CRNN DNAJA3 GCLC MIC1 DNAJA4 DNAJA2

Genes annotated directly: involved in, IBA (11):
- HSPB2 (heat shock protein family B (small) member 2)
- CRYAA (crystallin alpha A)
- HSPA8 (heat shock protein family A (Hsp70) member 8)
- HSPA13 (heat shock protein family A (Hsp70) member 13)
- HSPB1 (heat shock protein family B (small) member 1)
- HSPA14 (heat shock protein family A (Hsp70) member 14)
- CRYAB (crystallin alpha B)
- LOC709412 (heat shock cognate 71 kDa protein-like)
- HSPA1L (heat shock protein family A (Hsp70) member 1 like)
- HSPB6 (heat shock protein family B (small) member 6)
- LOC720054 (heat shock 70 kDa protein 1A)

Further genes annotated to more specific terms (26):
ANO1 BAG3 CLPB DHX36 DNAJB1 FGF1 HIKESHI HMOX1 HSBP1 HSBP1L1 HSF1 HSP90AA1 HSP90AB1 HTRA2 IER5 IL1A NUP160 PRKACA RBBP7 SLU7 TCIM TPR TRPV1 TRPV4 VCP
YWHAE
